Organism: Dictyostelium discoideum
Source: Gene Ontology annotations
Aspect: molecular function
Evidence codes: IEA electronic annotation; IPI physical interaction

Genes annotated directly (3):
- fpaA (cytosolic glycoprotein FP21): enables, IPI with DDB_G0292312 PMID:25341530; IEA
- fpaB-1 (cytosolic glycoprotein FP21): enables, IPI with DDB_G0292312 PMID:25341530; IEA
- fpaB-2 (cytosolic glycoprotein FP21): enables, IPI with DDB_G0292312 PMID:25341530; IEA

GO term: F-box domain binding
Binding to an F-box domain of a protein.
Identifier: GO:1990444
Parent terms: is a protein domain specific binding
